Organism: Rattus norvegicus
Source: Alliance of Genome Resources disease annotations
Evidence codes: IEA electronic annotation

Associated genes (1):
- Mccc2 (methylcrotonyl-CoA carboxylase subunit 2): implicated via orthology, IEA based on MCCC2 (Hsa), Mccc2 (Dme)

Disease: 3-methylcrotonyl-CoA carboxylase 2 deficiency
A 3-Methylcrotonyl-CoA carboxylase deficiency that has material basis in homozygous or compound heterozygous mutation in the gene encoding the beta subunit of 3-methylcrotonyl-CoA carboxylase on chromosome 5q13.
Identifier: DOID:0080580
Synonyms: 3 alpha methylcrotonyl-coa carboxylase 2 deficiency; 3 alpha methylcrotonylglycinuria 2; 3-methylcrotonylglycinuria II; MCC2D; MCC2 deficiency; MCCC2-RELATED DISORDER
Parent terms: is a 3-methylcrotonyl-CoA carboxylase deficiency
